# HMGB1/RAGE Signaling in Middle Ear Cholesteatoma

Organism: Homo sapiens
Source: Enrichr library Elsevier Pathway Collection
Set type: genes taking part in a curated pathway
Resource: http://www.transgene.ru/disease-pathways/

Genes (13):
- AGER (advanced glycosylation end-product specific receptor)
- AKT1 (AKT serine/threonine kinase 1)
- CXCL8 (C-X-C motif chemokine ligand 8)
- HMGB1 (high mobility group box 1)
- JUN (Jun proto-oncogene, AP-1 transcription factor subunit)
- KRAS (KRas proto-oncogene, GTPase)
- MAP2K1 (mitogen-activated protein kinase kinase 1)
- MAP2K2 (mitogen-activated protein kinase kinase 2)
- MAPK1 (mitogen-activated protein kinase 1)
- MAPK3 (mitogen-activated protein kinase 3)
- NFKBIA (NFKB inhibitor alpha)
- PDPK1 (3-phosphoinositide dependent protein kinase 1)
- RAF1 (Raf-1 proto-oncogene, serine/threonine kinase)
